larval optic neuroblast
Drosophila melanogaster, FlyBase phenotype annotations (phenotypic class, or the anatomical structure affected)

Neuroblast that delaminates from the optic lobe neuroepithelium during the larval stage (Egger et al., 2007). It generates secondary (adult-specific) optic lobe neurons via asymmetric division (Egger et al., 2007).

Identifier: FBbt:00110571
Parent terms: is a optic neuroblast; part of larval optic anlage

Genes whose perturbation gives this phenotype (1):
- asp (abnormal spindle): asp<E3> (third instar larval stage) PMID:24142104
